GO term: dihydrolipoyllysine-residue succinyltransferase activity
Species: Xenopus laevis
Database: Gene Ontology annotations
Description: Catalysis of the reaction: N(6)-[(R)-dihydrolipoyl]-L-lysyl-[2-oxoglutarate dehydrogenase complex component E2] + succinyl-CoA = N(6)-[(R)-S(8)-succinyldihydrolipoyl]-L-lysyl-[2-oxoglutarate dehydrogenase complex component E2] + CoA.
Identifier: GO:0004149
Synonyms: dihydrolipoamide S-succinyltransferase activity
Parent terms: is a S-succinyltransferase activity; is a catalytic activity, acting on a protein
Aspect: molecular function
Evidence codes: IEA electronic annotation

Genes annotated directly (2):
- dlst.L (dihydrolipoamide S-succinyltransferase (E2 component of 2-oxo-glutarate complex) L homeolog): enables, IEA
- dlst.S (dihydrolipoamide S-succinyltransferase (E2 component of 2-oxo-glutarate complex) S homeolog): enables, IEA
